lin-53 (putative histone-binding protein lin-53)
Caenorhabditis elegans, TransmiR v3, ChIP-seq

Level 1: binding at a predicted promoter (28):
- cel-mir-8205
- cel-mir-2207
- cel-mir-4920
- cel-mir-39
- cel-mir-2
- cel-mir-5549
- cel-mir-65
- cel-mir-35
- cel-mir-1828
- cel-mir-36
- cel-mir-229
- cel-mir-249
- cel-mir-40
- cel-mir-37
- cel-mir-64
- cel-mir-87
- cel-mir-8212
- cel-mir-239a
- cel-mir-38
- cel-mir-66
- cel-mir-52
- cel-mir-8201
- cel-mir-354
- cel-mir-71
- cel-mir-356a
- cel-mir-2216
- cel-mir-41
- cel-mir-1824
